NONMMUG008797
Mus musculus, miEAA, NPInter precursor

microRNAs (5):
- mmu-mir-494
- mmu-mir-212
- mmu-mir-27a
- mmu-mir-132
- mmu-mir-27b
